Phenotype: Episodic hemiplegia
Species: Homo sapiens
Database: Human Phenotype Ontology gene annotations
Description: Transient episodes of weakness of the arm, leg, and in some cases the face on one side of the body.
Identifier: HP:0012194
Parent terms: is a Hemiplegia

Genes with this phenotype in their diseases (9):
- ATP1A3 (ATPase Na+/K+ transporting subunit alpha 3): Alternating hemiplegia of childhood (ORPHA:2131, very frequent)
- SLC2A1 (solute carrier family 2 member 1): Alternating hemiplegia of childhood (ORPHA:2131, very frequent)
- SLC1A3 (solute carrier family 1 member 3): Alternating hemiplegia of childhood (ORPHA:2131, very frequent)
- SCN2A (sodium voltage-gated channel alpha subunit 2): Alternating hemiplegia of childhood (ORPHA:2131, very frequent)
- CACNA1A (calcium voltage-gated channel subunit alpha1 A): Alternating hemiplegia of childhood (ORPHA:2131, very frequent)
- TM2D3 (TM2 domain containing 3): neurocardiorenal malformation syndrome (OMIM:621379, 1/1)
- RHOBTB2 (Rho related BTB domain containing 2): Alternating hemiplegia of childhood (ORPHA:2131, very frequent)
- MT-TL2 (mitochondrially encoded tRNA leucine 2 (CUN)): Alternating hemiplegia of childhood (ORPHA:2131, very frequent)
- ATP1A2 (ATPase Na+/K+ transporting subunit alpha 2): alternating hemiplegia of childhood 1 (OMIM:104290, 5/5); Alternating hemiplegia of childhood (ORPHA:2131, very frequent)
